Organism: Homo sapiens
Source: Enrichr library Rummagene kinases
Set type: gene sets mined from supplementary tables of open-access papers
Resource: https://rummagene.com/

Genes (63):
GNG11 F3 HOPX PDE3A GSN SDK1 IL6 ANO4 TGFBR1 EEF1A2 RUNX1T1 PLXDC2 FRAS1 ADAM33 ELMO1 ZNF521 AVPR1A ACVR2A IGF1 SLCO4C1 PFKL BCL2L1 CYP7B1 RC3H1 PI15
IGSF10 N4BP2 LARP6 RBMS3 CRISPLD2 FMO1 HNRNPA2B1 SLC16A12 TCF4 CD302 EZR SPATA13 MAF AR KCNAB1 LRRC4C TERF1 COL7A1 PCDH9 GADD45A LRFN4 RAMP1 SPOCD1 TBC1D1 DAB1
TMEM119 KIT B4GALT6 GPRC5C POSTN IL17RC MTUS1 DUSP2 AGFG2 ANK3 KAZALD1 ITGA3 SNRPE

Gene set: PMC6308911-mmc1.xlsx-ChEA IR IGH NGH-Unnamed 26 INSR
Study: PMC6308911
